GOBP_NEUTROPHIL_MEDIATED_KILLING_OF_BACTERIUM
Homo sapiens, MSigDB 2026.2.Hs, GO biological process

neutrophil-mediated killing of bacterium

Exact source: GO:0070944

Members (7):
AZU1, DAO, ELANE, F2, MPO, PCYOX1L, TREM1
